SNRPN
Homo sapiens, Enrichr library BioPlex 2017

Set type: proteins that physically interact with the named protein or belong to its complex
Resource: http://bioplex.hms.harvard.edu/

Genes (89):
AKAP7, AQR, BUD31, CCDC12, CD2BP2, CDC40, CLNS1A, CMTR2, COIL, COPRS, CRNKL1, CRTAP, CSTF1, CWF19L2, DDX23, DHX35, DPP8, EAPP, EFTUD2, EPB41L3, ESS2, FARP1, GEMIN2, GEMIN5, GEMIN8,
GPATCH1, GPATCH11, HTATSF1, ISY1, LSM11, LSM2, LSM4, LSM6, MEPCE, NAA38, NOL7, PAXBP1, PDCD7, PRKRIP1, PRMT5, PRPF3, PRPF31, PRPF4, PRPF6, PRPF8, RBM42, RIOK1, RNPC3, SART3, SF3A1,
SF3A2, SF3A3, SF3B1, SF3B2, SF3B4, SF3B5, SKAP2, SLC4A1AP, SNRNP200, SNRNP27, SNRNP35, SNRNP48, SNRNP70, SNRPA, SNRPA1, SNRPB2, SNRPC, SNRPD1, SNRPD2, SNRPD3, SNRPE, SNRPF, SNRPG, SNU13, SNUPN,
SYF2, TFIP11, TGS1, TOE1, TRA2A, TSSC4, TUT1, TXNL4A, WBP4, WDR77, WDR83, XAB2, ZMAT5, ZRSR2
